Organism: Bos taurus
Source: Gene Ontology annotations
Aspect: molecular function
Evidence codes: IBA biological aspect of ancestor; IEA electronic annotation; ISS sequence or structural similarity

Genes annotated directly (2):
- ACHE: enables, IBA; IEA
- BCHE (butyrylcholinesterase): enables, ISS; IBA

GO term: acetylcholinesterase activity
Catalysis of the reaction: acetylcholine + H2O = choline + acetate.
Identifier: GO:0003990
Parent terms: is a cholinesterase activity
